Organism: Danio rerio
Source: Alliance of Genome Resources curated wild-type expression (part 2 of 2)
Aspect: zebrafish anatomy

Genes expressed here, continued:
- mag: (Larval:Day 5, RNA in situ) PMID:41097006
- npm1a: (Pharyngula:Prim-25, RNA in situ); (Pharyngula:Prim-15, RNA in situ)
- esrra: (Pharyngula:Prim-25, RNA in situ); (Pharyngula:Prim-15, RNA in situ)
- gap43: (Hatching:Long-pec, RNA in situ) PMID:18599366; (Pharyngula:Prim-25, RNA in situ) PMID:14660549; 2 more
- necab2: (Larval:Day 4, RNA in situ) PMID:35909444
- tmem43: (Hatching:Long-pec, RNA in situ) PMID:36076925; (Larval:Protruding-mouth, RNA in situ) PMID:36076925
- fbrsl1: (Hatching:Long-pec, RNA in situ) PMID:28626003
- fkrp (fukutin related protein): (Pharyngula:Prim-15, RNA in situ) PMID:18632251
- robo3 (roundabout, axon guidance receptor, homolog 3 (Drosophila)): (Pharyngula:High-pec, RNA in situ); (Pharyngula:Prim-25, RNA in situ); 2 more
- ncam1b: (Pharyngula:Prim-25, immunohistochemistry) PMID:21890892
- noc3l: (Segmentation:20-25 somites, RNA in situ); (Segmentation:26+ somites, RNA in situ); 3 more
- gabrg1: (Adult, RT-PCR) PMID:27453477
- grk5: (Hatching:Long-pec, RNA in situ) PMID:19801552
- dnttip2: (Pharyngula:High-pec, RNA in situ); (Pharyngula:Prim-15, RNA in situ); 2 more
- mtrex: (Larval:Day 5, RNA in situ) PMID:17542649; (Larval:Protruding-mouth, RNA in situ) PMID:17542649; 1 more
- dre-mir-96 (microRNA 96): (Adult, RNA in situ) PMID:27450238
- slc1a2b: (Adult, RT-PCR) PMID:19941938
- or30bv1: (Adult, RNA in situ) PMID:36944644
- hnrnpaba: (Larval:Day 5, RNA in situ)
- dlg1a: (Larval:Day 4, immunohistochemistry) PMID:15660367; (Hatching:Pec-fin, immunohistochemistry) PMID:15660367
- pcdh18b: (Pharyngula:High-pec, RNA in situ) PMID:18415941; (Pharyngula:Prim-5, RNA in situ) PMID:18415941
- gabbr1b: (Adult, RT-PCR) PMID:27453477
- fdx1b: (Adult, RNA in situ) PMID:29486070
- or55e1 (odorant receptor, family 55, subfamily E, member 1): (Adult, RNA in situ) PMID:36944644
- her4.5: (Pharyngula:Prim-25, RNA in situ); (Segmentation:20-25 somites, RNA in situ); 3 more
- foxo3a: (Hatching:Long-pec, RNA in situ) PMID:20674670
- pola1: (Pharyngula:Prim-25, RNA in situ); (Segmentation:26+ somites, RNA in situ); 3 more
- pomgnt1: (Pharyngula:Prim-15, RNA in situ) PMID:18632251
- ap1m3: (Pharyngula:Prim-5, RNA in situ) PMID:24123392
- capn5a: (Pharyngula:Prim-5, RNA in situ) PMID:30029251
- fign: (Hatching:Long-pec, RNA in situ); (Pharyngula:Prim-15, RNA in situ); 2 more
- marchf5: (Pharyngula:Prim-5, RNA in situ) PMID:31910335
- ppp3ccb: (Larval:Protruding-mouth, RNA in situ) PMID:20652955; (Hatching:Long-pec, RNA in situ) PMID:20652955; 1 more
- iars1: (Pharyngula:Prim-5, RNA in situ) PMID:27426735
- rpl7l1: (Pharyngula:Prim-5, RNA in situ); (Hatching:Long-pec, RNA in situ); 5 more
- prdm8b: (Hatching:Long-pec, RNA in situ) PMID:18231586
- pappa2: (Hatching:Long-pec, RNA in situ) PMID:25236600
- gemin5: (Segmentation:26+ somites, RNA in situ); (Pharyngula:Prim-15, RNA in situ); 7 more
- bhlhe40: (Adult, RNA in situ) PMID:16678499
- irx4a: (Pharyngula:Prim-25, RNA in situ); (Pharyngula:Prim-15, RNA in situ); 1 more
- rybpa: (Pharyngula:Prim-15, RNA in situ); (Pharyngula:Prim-25, RNA in situ)
- ascl1b: (Pharyngula:Prim-5, RNA in situ) PMID:7813774
- gnrh3 (gonadotropin-releasing hormone 3): (Adult, immunohistochemistry) PMID:26157069
- slc7a6os: (Segmentation:26+ somites, RNA in situ) PMID:25803583
- gabrr2a: (Adult, RT-PCR) PMID:27453477
- lgi1b: (Hatching:Long-pec, RNA in situ) PMID:16014869; (Adult, RNA in situ) PMID:16014869
- nop14: (Segmentation:20-25 somites, RNA in situ); (Segmentation:26+ somites, RNA in situ); 1 more
- adamts9: (Segmentation:26+ somites, RNA in situ) PMID:25879701
- nfia: (Pharyngula:Prim-25, RNA in situ); (Hatching:Long-pec, RNA in situ); 1 more
- aqp7: (Pharyngula:Prim-5, RNA in situ) PMID:30951885
- masp1: (Hatching:Long-pec, RNA in situ) PMID:28258200
- nrp2b: (Hatching:Long-pec, RNA in situ); (Pharyngula:High-pec, RNA in situ)
- cited4b: (Pharyngula:Prim-25, RNA in situ); (Pharyngula:Prim-15, RNA in situ)
- trim46a: (Pharyngula:Prim-5, RNA in situ) PMID:33717417
- rsl24d1 (ribosomal L24 domain containing 1): (Pharyngula:Prim-5, RNA in situ) PMID:26420894
- dyrk1ab: (Larval:Day 5, RNA in situ) PMID:34090874
- slc25a27: (Adult, RNA in situ) PMID:21464954
- tenm3: (Hatching:Long-pec, RNA in situ) PMID:30914911; (Larval:Day 4, RNA in situ) PMID:30914911
- ddx21: (Pharyngula:Prim-5, RNA in situ); (Segmentation:26+ somites, RNA in situ); 1 more
- chfr: (Segmentation:26+ somites, RNA in situ); (Segmentation:20-25 somites, RNA in situ); 3 more
- sb:cb552: (Hatching:Long-pec, RNA in situ)
- elf3: (Larval:Protruding-mouth, RNA in situ) PMID:36383615
- gfra1b: (Adult, RNA in situ) PMID:20572899; (Adult, RT-PCR) PMID:19732805
- cacnb4b: (Pharyngula:Prim-15, RNA in situ) PMID:18682574; (Larval:Protruding-mouth, RNA in situ) PMID:19035348
- panx1a: (Adult, RT-PCR) PMID:24194896
- actn1: (Hatching:Long-pec, RNA in situ) PMID:22253474; (Larval:Day 5, RNA in situ) PMID:22253474; 1 more
- alpl: (Segmentation:26+ somites, RNA in situ); (Pharyngula:Prim-25, RNA in situ); 3 more
- met: (Hatching:Long-pec, RNA in situ) PMID:19732764
- en2a: (Pharyngula:High-pec, RNA in situ) PMID:19397905; (Pharyngula:Prim-15, RNA in situ) PMID:1363539
- pcdh1a: (Larval:Protruding-mouth, RNA in situ) PMID:22001682
- stau1: (Adult, RNA in situ) PMID:15567725
- nr2f1b: (Larval:Protruding-mouth, RNA in situ) PMID:22836912; (Hatching:Long-pec, RNA in situ) PMID:22836912
- olig2: (Larval:Day 4, RNA in situ) PMID:18423594; (Larval:Day 4, RNA in situ) PMID:19253391; 11 more
- bhlhe22: (Larval:Protruding-mouth, RNA in situ) PMID:21688347
- pcdh7b: (Larval:Day 4, RNA in situ) PMID:22001682; (Larval:Protruding-mouth, RNA in situ) PMID:22001682
- nxn: (Pharyngula:Prim-25, RNA in situ); (Pharyngula:Prim-5, RNA in situ); 5 more
- nanos1: (Pharyngula:Prim-5, RNA in situ)
- tp73: (Pharyngula:Prim-5, RNA in situ) PMID:12859970; (Pharyngula:Prim-25, RNA in situ) PMID:12859970
- trim69: (Pharyngula:Prim-5, RNA in situ) PMID:27031046
- ahcy: (Hatching:Long-pec, RNA in situ); (Pharyngula:Prim-5, RNA in situ); 5 more
- myca (MYC proto-oncogene, bHLH transcription factor a): (Pharyngula:Prim-25, RNA in situ); (Pharyngula:Prim-15, RNA in situ); 8 more
- kirrel2: (Pharyngula:Prim-25, RNA in situ); (Hatching:Long-pec, RNA in situ) PMID:22099175; 6 more
- aldoca: (Adult, RNA in situ) PMID:27615194
- tp53: (Pharyngula:Prim-25, RNA in situ) PMID:26225764
- kcnq2a: (Larval:Day 4, RNA in situ) PMID:21692188; (Larval:Protruding-mouth, RNA in situ) PMID:21692188; 1 more
- grik2: (Adult, RNA in situ) PMID:27615194
- lbx1b (ladybird homeobox 1b): (Hatching:Long-pec, RNA in situ) PMID:22077099; (Larval:Protruding-mouth, RNA in situ) PMID:22077099
- mir30d (microRNA 30d): (Pharyngula:Prim-5, RNA in situ) PMID:23755189
- ran: (Larval:Protruding-mouth, RNA in situ); (Larval:Day 5, RNA in situ); 1 more
- slc12a2: (Adult, RT-PCR) PMID:27453477
- im:7155668: (Pharyngula:Prim-25, RNA in situ); (Pharyngula:Prim-15, RNA in situ); 3 more
- dpm2: (Pharyngula:Prim-5, RNA in situ) PMID:27291147
- lin28ab: (Pharyngula:Prim-25, RNA in situ); (Pharyngula:Prim-15, RNA in situ)
- adipor2: (Adult, RNA in situ) PMID:30843204
- cacna2d4b: (Larval:Protruding-mouth, RNA in situ) PMID:31834350
- pax2a: (Pharyngula:Prim-25, RNA in situ) PMID:1811936; (Larval:Protruding-mouth, RNA in situ) PMID:23361036; 2 more
- mapk14a: (Pharyngula:High-pec, RNA in situ) PMID:16774848
- gabra2b (gamma-aminobutyric acid type A receptor subunit alpha2b): (Adult, RT-PCR) PMID:27453477
- slc1a7a: (Adult, RT-PCR) PMID:19941938
- fmr1: (Adult, immunohistochemistry) PMID:15818485
- mych (myelocytomatosis oncogene homolog): (Larval:Protruding-mouth, RNA in situ) PMID:17553562; (Pharyngula:Prim-5, RNA in situ) PMID:17553562; 1 more
- cdh2: (Pharyngula:Prim-5, RNA in situ) PMID:16719917; (Pharyngula:Prim-25, RNA in situ) PMID:16719917
- yars1: (Pharyngula:Prim-25, RNA in situ); (Pharyngula:Prim-15, RNA in situ)
- gad2: (Adult, RT-PCR) PMID:27453477; (Larval:Protruding-mouth, RNA in situ) PMID:19371731; 1 more
- pou3f1 (POU class 3 homeobox 1): (Pharyngula:Prim-15, RNA in situ) PMID:8674416; (Pharyngula:Prim-5, RNA in situ) PMID:8674416; 1 more
- mir30e-2: (Pharyngula:Prim-5, RNA in situ) PMID:23755189
- cd81b: (Pharyngula:Prim-25, RNA in situ); (Pharyngula:Prim-15, RNA in situ)
- pdlim7: (Hatching:Long-pec, RNA in situ) PMID:17937393; (Pharyngula:Prim-5, RNA in situ) PMID:17937393; 1 more
- reln: (Pharyngula:Prim-5, RNA in situ) PMID:22364494; (Larval:Day 5, RNA in situ) PMID:16611693; 3 more
- zbtb18: (Adult, RNA in situ) PMID:26107416
- mapk1: (Hatching:Long-pec, RNA in situ) PMID:16774848; (Pharyngula:Prim-5, RNA in situ) PMID:16774848
- slc1a3b: (Adult, RT-PCR) PMID:19941938
- yap1: (Hatching:Long-pec, RNA in situ) PMID:19393221; (Pharyngula:Prim-25, RNA in situ) PMID:19393221
- aqp10b: (Pharyngula:Prim-5, RNA in situ) PMID:30951885
- ppp3ca: (Larval:Protruding-mouth, RNA in situ) PMID:20652955; (Pharyngula:Prim-5, RNA in situ) PMID:20652955
- cdon (cell adhesion associated, oncogene regulated): (Pharyngula:Prim-15, RNA in situ); (Pharyngula:Prim-25, RNA in situ); 6 more
- kcnc3b (potassium voltage-gated channel subfamily C member 3b): (Larval:Day 4, RNA in situ) PMID:30862666
- epha4a: (Segmentation:20-25 somites, RNA in situ); (Segmentation:26+ somites, RNA in situ); 5 more
- large1: (Pharyngula:Prim-15, RNA in situ) PMID:18632251
- gabra5: (Adult, RT-PCR) PMID:27453477; (Larval:Day 4, RNA in situ) PMID:29702678
- clybl: (Hatching:Long-pec, RNA in situ); (Pharyngula:High-pec, RNA in situ)
- tfap2b: (Pharyngula:High-pec, RNA in situ); (Hatching:Long-pec, RNA in situ)
- mycla: (Hatching:Long-pec, RNA in situ) PMID:17553562; (Larval:Protruding-mouth, RNA in situ) PMID:17553562; 1 more
- mkrn1: (Pharyngula:Prim-25, RNA in situ); (Pharyngula:Prim-15, RNA in situ)
- trim8b: (Hatching:Long-pec, RNA in situ) PMID:23118857
- gmnn: (Segmentation:20-25 somites, RNA in situ); (Pharyngula:Prim-5, RNA in situ); 3 more
- vldlr: (Hatching:Long-pec, RNA in situ) PMID:22364494; (Pharyngula:Prim-5, RNA in situ) PMID:22364494; 1 more
- fat2: (Adult, RNA in situ) PMID:27615194; (Larval:Protruding-mouth, RNA in situ) PMID:42383708
- llgl2: (Hatching:Long-pec, RNA in situ); (Pharyngula:High-pec, RNA in situ)
- atp1b3a: (Pharyngula:Prim-25, RNA in situ); (Pharyngula:Prim-15, RNA in situ)
- cln3: (Hatching:Long-pec, RNA in situ) PMID:27327661
- cntfr: (Hatching:Long-pec, RNA in situ); (Pharyngula:High-pec, RNA in situ)
- nes: (Larval:Protruding-mouth, RNA in situ) PMID:17651502; (Larval:Day 4, RNA in situ) PMID:17651502; 2 more
- ntrk2b: (Adult, RNA in situ) PMID:30765816
- creb1a: (Adult, immunohistochemistry) PMID:17531969
- cldn5a: (Pharyngula:Prim-5, RNA in situ) PMID:28771527
- nav2b: (Hatching:Long-pec, RNA in situ); (Pharyngula:Prim-15, RNA in situ); 2 more
- pdlim3b: (Pharyngula:Prim-15, RNA in situ) PMID:17045553; (Pharyngula:Prim-5, RNA in situ) PMID:17045553
- slc12a5b: (Adult, RT-PCR) PMID:27453477
- celsr1a: (Juvenile:Days 30-44, RNA in situ) PMID:35213071
- ppp1r7: (Larval:Day 5, RNA in situ); (Larval:Protruding-mouth, RNA in situ); 2 more
- boc: (Pharyngula:Prim-5, RNA in situ) PMID:15776441; (Pharyngula:Prim-5, RNA in situ) PMID:21115611
- mapk12a: (Hatching:Long-pec, RNA in situ) PMID:16774848
- dre-mir-30b: (Pharyngula:Prim-5, RNA in situ) PMID:23755189
- spon1b: (Adult, RNA in situ) PMID:22768035
- hoxb4a: (Larval:Day 4, RNA in situ) PMID:18627100
- pomt1: (Pharyngula:Prim-15, RNA in situ) PMID:18632251
- dcc: (Pharyngula:Prim-5, RNA in situ) PMID:16028271
- trmt2a: (Pharyngula:Prim-15, RNA in situ); (Segmentation:26+ somites, RNA in situ); 3 more
- atp1a3a: (Hatching:Long-pec, RNA in situ); (Pharyngula:Prim-15, RNA in situ); 3 more
- slc1a6 (solute carrier family 1 member 6): (Adult, RT-PCR) PMID:19941938
- inab: (Adult, immunohistochemistry) PMID:30387501
- elavl3: (Hatching:Long-pec, RNA in situ) PMID:16487754; (Larval:Day 5, immunohistochemistry) PMID:39215931
- lzic (leucine zipper and CTNNBIP1 domain containing): (Pharyngula:Prim-5, RNA in situ) PMID:15932753
- gli2b (GLI family zinc finger 2b): (Pharyngula:Prim-5, RNA in situ) PMID:15614761
- pin1: (Pharyngula:Prim-5, immunohistochemistry) PMID:28426725; (Pharyngula:Prim-5, RNA in situ) PMID:28426725; 3 more
- olig3: (Larval:Day 5, RNA in situ) PMID:19425111
- meis1b: (Pharyngula:Prim-5, RNA in situ); (Pharyngula:High-pec, RNA in situ); 6 more
- adcyap1a: (Adult, RT-PCR) PMID:31031705; (Pharyngula:Prim-5, RNA in situ) PMID:12483690
- st8sia2: (Pharyngula:Prim-15, RNA in situ) PMID:18095350; (Hatching:Long-pec, RNA in situ) PMID:18095350; 1 more
- hpca: (Adult, RNA in situ) PMID:27615194
- slc6a1b: (Adult, RT-PCR) PMID:27453477
- cc2d2a: (Pharyngula:Prim-5, immunohistochemistry) PMID:21816947
- adipor1b: (Adult, RNA in situ) PMID:30843204
- grik6: (Adult, RNA in situ) PMID:38331943
- adcyap1r1b: (Adult, RT-PCR) PMID:31031705
- elmo3: (Segmentation:20-25 somites, RNA in situ); (Segmentation:26+ somites, RNA in situ); 1 more
- ucp1: (Adult, RNA in situ) PMID:21464954
- limk1a: (Pharyngula:Prim-15, RNA in situ) PMID:17300993; (Pharyngula:Prim-5, RNA in situ) PMID:17300993
- itga4: (Pharyngula:Prim-5, RNA in situ) PMID:31582646; (Hatching:Long-pec, RNA in situ) PMID:31582646
- dab1a: (Pharyngula:Prim-5, RNA in situ) PMID:22364494; (Larval:Day 5, RNA in situ) PMID:16520940; 2 more
- atxn1l (ataxin 1 like): (Adult, RT-PCR) PMID:19085187
- si:ch211-204c21.1: (Pharyngula:Prim-5, RNA in situ); (Segmentation:26+ somites, RNA in situ); 1 more
- pprc1: (Pharyngula:Prim-15, RNA in situ); (Segmentation:20-25 somites, RNA in situ); 3 more
- atoh1a: (Larval:Day 5, RNA in situ) PMID:20388506; (Larval:Protruding-mouth, RNA in situ) PMID:33987914; 16 more
- etv6: (Larval:Protruding-mouth, RNA in situ) PMID:25281506; (Larval:Day 6, RNA in situ) PMID:25281506
- pes1: (Segmentation:20-25 somites, RNA in situ); (Segmentation:26+ somites, RNA in situ); 3 more
- uncx4.1: (Pharyngula:Prim-15, RNA in situ) PMID:31193955
- ddx18: (Hatching:Long-pec, RNA in situ); (Pharyngula:Prim-15, RNA in situ); 5 more
- panx1b: (Adult, RT-PCR) PMID:24194896
- tpbg1b: (Pharyngula:Prim-25, RNA in situ); (Pharyngula:High-pec, RNA in situ); 2 more
- crmp1: (Hatching:Long-pec, RNA in situ) PMID:21628002
- elmo1: (Larval:Day 5, RNA in situ) PMID:20466982; (Larval:Protruding-mouth, RNA in situ) PMID:20466982; 1 more
- zbtb10: (Segmentation:20-25 somites, RNA in situ); (Pharyngula:Prim-15, RNA in situ); 3 more
- anos1a: (Adult, RNA in situ) PMID:22472058; (Larval:Protruding-mouth, RNA in situ) PMID:10585565
- csnk1db: (Pharyngula:Prim-25, RNA in situ) PMID:18064361; (Pharyngula:Prim-5, RNA in situ) PMID:18064361
- vim: (Pharyngula:Prim-5, immunohistochemistry) PMID:9860133
- kcnq3: (Larval:Day 4, RNA in situ) PMID:21692188; (Larval:Days 7-13, RNA in situ) PMID:21692188; 1 more
- cadm2a: (Larval:Day 5, immunohistochemistry) PMID:21456004
- dachc: (Pharyngula:Prim-5, RNA in situ) PMID:11850192; (Hatching:Long-pec, RNA in situ) PMID:11850192
- aamp: (Pharyngula:Prim-25, RNA in situ); (Pharyngula:Prim-15, RNA in situ)
- adka: (Pharyngula:Prim-15, RNA in situ); (Pharyngula:Prim-25, RNA in situ)
- zfp36l1a: (Hatching:Long-pec, RNA in situ); (Pharyngula:High-pec, RNA in situ)
- slc25a14 (solute carrier family 25 member 14): (Adult, RNA in situ) PMID:21464954
- sp8a: (Segmentation:20-25 somites, RNA in situ); (Segmentation:26+ somites, RNA in situ); 3 more
- th (tyrosine hydroxylase): (Juvenile:Days 30-44, RNA in situ) PMID:24374659; (Juvenile:Days 30-44, RNA in situ) PMID:20017209; 1 more
- hspd1: (Segmentation:26+ somites, RNA in situ); (Segmentation:20-25 somites, RNA in situ); 1 more
- smad7: (Pharyngula:Prim-25, RNA in situ) PMID:12112463
- auts2b: (Hatching:Long-pec, RNA in situ) PMID:28626003
- gabra3: (Larval:Day 4, RNA in situ) PMID:29702678
- il17rd: (Pharyngula:Prim-15, RNA in situ); (Pharyngula:Prim-5, RNA in situ); 5 more
- preb: (Segmentation:20-25 somites, RNA in situ); (Pharyngula:Prim-5, RNA in situ); 3 more
- stub1: (Adult, RT-PCR) PMID:34630034
- aldh7a1: (Pharyngula:Prim-25, RNA in situ) PMID:25004007
- slc6a1a: (Adult, RT-PCR) PMID:27453477
- prom1b: (Hatching:Long-pec, RNA in situ) PMID:20503380
- nppcl: (Adult, RNA in situ) PMID:27615194
- selenoh: (Segmentation:20-25 somites, RNA in situ); (Pharyngula:Prim-5, RNA in situ); 1 more
- oprd1b: (Larval:Day 5, immunohistochemistry) PMID:29301275; (Pharyngula:Prim-5, RNA in situ) PMID:18082336
- efna5a: (Pharyngula:Prim-25, RNA in situ); (Pharyngula:Prim-15, RNA in situ); 1 more
- atoh1b: (Hatching:Long-pec, RNA in situ) PMID:33987914; (Larval:Protruding-mouth, RNA in situ) PMID:33987914; 5 more
- mdkb: (Segmentation:20-25 somites, RNA in situ); (Segmentation:26+ somites, RNA in situ); 5 more
- lmo1: (Pharyngula:High-pec, RNA in situ); (Hatching:Long-pec, RNA in situ)
- ahr2: (Pharyngula:Prim-5, RNA in situ) PMID:12151636
- kcnh1b: (Pharyngula:Prim-5, RNA in situ) PMID:22927438
- large2: (Pharyngula:Prim-15, RNA in situ) PMID:18632251
- wdr81: (Adult, RNA in situ) PMID:27390838
- rtn3: (Larval:Day 5, RNA in situ)
- lingo4b: (Adult, RNA in situ) PMID:27615194
- egfra: (Larval:Day 5, RNA in situ) PMID:31763451
- eef2b: (Larval:Protruding-mouth, RNA in situ) PMID:18300156; (Larval:Protruding-mouth, RNA in situ) PMID:16525935; 4 more
- grinaa: (Larval:Protruding-mouth, RNA in situ) PMID:31171717
- dbx1b: (Pharyngula:High-pec, RNA in situ); (Hatching:Long-pec, RNA in situ); 5 more
- pcdh19: (Hatching:Long-pec, RNA in situ) PMID:19757381; (Larval:Protruding-mouth, RNA in situ) PMID:19757381; 2 more
- gabarapb: (Adult, RT-PCR) PMID:27453477
- fat1a (FAT atypical cadherin 1a): (Pharyngula:High-pec, RNA in situ) PMID:15749076
- dlgap5: (Hatching:Long-pec, RNA in situ); (Pharyngula:High-pec, RNA in situ)
- si:dkey-56m19.5: (Pharyngula:Prim-15, RNA in situ); (Pharyngula:Prim-25, RNA in situ)
- actn2b: (Pharyngula:Prim-5, RNA in situ) PMID:22253474; (Hatching:Long-pec, RNA in situ) PMID:22253474; 1 more
- prmt9 (protein arginine methyltransferase 9): (Pharyngula:Prim-5, RNA in situ) PMID:41260215; (Hatching:Long-pec, RNA in situ) PMID:41260215
- pcloa: (Adult, RNA in situ) PMID:23173084
- wu:fc57f07: (Pharyngula:Prim-25, RNA in situ)
- pdlim5a: (Pharyngula:Prim-5, RNA in situ) PMID:17937393; (Pharyngula:Prim-15, RNA in situ) PMID:17937393
- dlg4b: (Hatching:Pec-fin, immunohistochemistry) PMID:15660367; (Larval:Day 4, immunohistochemistry) PMID:15660367
- or30bt3: (Adult, RNA in situ) PMID:36944644
- ccnd1: (Segmentation:26+ somites, RNA in situ); (Segmentation:20-25 somites, RNA in situ); 4 more
- pak1: (Pharyngula:Prim-15, RNA in situ); (Segmentation:26+ somites, RNA in situ); 4 more
- wnt7bb: (Hatching:Long-pec, RNA in situ) PMID:26713625
- opcml: (Larval:Day 4, RNA in situ) PMID:38540422
- gfra1a: (Adult, RT-PCR) PMID:19732805
- spred2b: (Adult, RNA in situ) PMID:27427471; (Adult, RT-PCR) PMID:27427471
- pik3c2a: (Pharyngula:Prim-25, RNA in situ); (Pharyngula:Prim-15, RNA in situ)
- cyp11a1.1 (cytochrome P450 family 11 subfamily A member 1, tandem duplicate 1): (Adult, RNA in situ) PMID:29486070
- fscn1a: (Pharyngula:Prim-25, RNA in situ); (Hatching:Long-pec, RNA in situ); 2 more
- cars2: (Hatching:Long-pec, RNA in situ) PMID:33436952
- hsd3b2 (hydroxy-delta-5-steroid dehydrogenase, 3 beta- and steroid delta-isomerase 2): (Adult, RNA in situ) PMID:29486070
- galcb: (Pharyngula:Prim-5, RNA in situ) PMID:24463171
- ppm1e: (Hatching:Long-pec, RNA in situ) PMID:17169323
- abat: (Adult, RT-PCR) PMID:27453477
- aqp10a: (Pharyngula:Prim-5, RNA in situ) PMID:30951885
- ppp3r1a: (Larval:Protruding-mouth, RNA in situ) PMID:20652955; (Hatching:Long-pec, RNA in situ) PMID:20652955; 1 more
- wnt10b: (Hatching:Long-pec, RNA in situ) PMID:26713625; (Larval:Protruding-mouth, RNA in situ) PMID:26713625; 1 more
- arnt2: (Pharyngula:Prim-5, RNA in situ) PMID:12151636
- cyp17a2: (Adult, RNA in situ) PMID:29486070
- ccne2: (Pharyngula:Prim-25, RNA in situ); (Pharyngula:Prim-15, RNA in situ)
- irx1a: (Pharyngula:Prim-5, RNA in situ) PMID:17685478; (Pharyngula:Prim-25, RNA in situ) PMID:17685478; 2 more
- utp20: (Segmentation:26+ somites, RNA in situ); (Segmentation:20-25 somites, RNA in situ); 3 more
- efna2a: (Segmentation:26+ somites, RNA in situ); (Segmentation:20-25 somites, RNA in situ); 4 more
- lmo7a: (Pharyngula:Prim-5, RNA in situ) PMID:19035355
- sb:cb439: (Segmentation:20-25 somites, RNA in situ); (Pharyngula:Prim-5, RNA in situ); 1 more
- nherf1a: (Segmentation:20-25 somites, RNA in situ); (Pharyngula:Prim-5, RNA in situ); 1 more
- slc17a7a: (Larval:Protruding-mouth, RNA in situ) PMID:41097006; (Larval:Day 5, RNA in situ) PMID:41097006; 1 more
- nap1l4a (nucleosome assembly protein 1-like 4a): (Segmentation:20-25 somites, RNA in situ); (Segmentation:26+ somites, RNA in situ); 1 more
- cyp11a1.2: (Adult, RNA in situ) PMID:29486070
- ugt1b1: (Pharyngula:Prim-25, RNA in situ); (Pharyngula:Prim-15, RNA in situ)
- si:ch73-364h19.1: (Pharyngula:Prim-15, RNA in situ); (Pharyngula:Prim-25, RNA in situ)
- atxn1a: (Pharyngula:Prim-5, RNA in situ) PMID:19085187; (Adult, RT-PCR) PMID:19085187
- trpc3: (Larval:Day 5, RNA in situ) PMID:24038627

Further genes annotated to more specific terms (133):
- adgrl3.1 (adhesion G protein-coupled receptor L3.1)
- adgrv1 (adhesion G protein-coupled receptor V1)
- atp2a3 (ATPase sarcoplasmic/endoplasmic reticulum Ca2+ transporting 3)
- auts2a (activator of transcription and developmental regulator AUTS2 a)
- barhl1a (BarH like homeobox 1a)
- barhl1b (BarH like homeobox 1b)
- cadm1a (cell adhesion molecule 1a)
- cadm1b (cell adhesion molecule 1b)
- cadm2b (cell adhesion molecule 2b)
- cadm4 (cell adhesion molecule 4)
- camk2d1 (calcium/calmodulin dependent protein kinase II delta 1)
- camkvl (CaM kinase-like vesicle-associated, like)
- casq1a (calsequestrin 1a)
- casq2 (calsequestrin 2)
- cnr1 (cannabinoid receptor 1)
- dazap1 (DAZ associated protein 1)
- dgkh (diacylglycerol kinase, eta)
- dmbx1b (diencephalon/mesencephalon homeobox 1b)
- dnajb6b (DnaJ heat shock protein family (Hsp40) member B6b)
- ebf3a (EBF transcription factor 3a)
- eomesa (eomesodermin homolog a)
- etv5b (ETS variant transcription factor 5b)
- fanca (FA complementation group A)
- fbrs (fibrosin)
- fgf8b (fibroblast growth factor 8b)
- foxp1b (forkhead box P1b)
- foxp4 (forkhead box P4)
- fstl5 (follistatin like 5)
- fxr1 (FMR1 autosomal homolog 1)
- gdf7 (growth differentiation factor 7)
- ghsra (growth hormone secretagogue receptor a)
- ghsrb (growth hormone secretagogue receptor b)
- gnaq (G protein subunit alpha q)
- grm1b (glutamate metabotropic receptor 1b)
- grm2a (glutamate metabotropic receptor 2a)
- grm2b (glutamate metabotropic receptor 2b)
- grm3 (glutamate metabotropic receptor 3)
- grm4 (glutamate metabotropic receptor 4)
- grm5a (glutamate metabotropic receptor 5a)
- grm5b (glutamate metabotropic receptor 5b)
- grm6a (glutamate metabotropic receptor 6a)
- grm7p
- grm8b (glutamate metabotropic receptor 8b)
- hcrt (hypocretin neuropeptide precursor)
- hemgn (hemogen)
- hsd11b2 (hydroxysteroid 11-beta dehydrogenase 2)
- id3 (inhibitor of DNA binding 3)
- id4 (inhibitor of DNA binding 4)
- kcnc3a (potassium voltage-gated channel subfamily C member 3a)
- kcnj3a (potassium inwardly rectifying channel subfamily J member 3a)
- kcnk10a (potassium two pore domain channel subfamily K member 10a)
- kiss1ra (KISS1 receptor a)
- ldlra (low density lipoprotein receptor a)
- ldlrb (low density lipoprotein receptor b)
- lhx1a (LIM homeobox 1a)
- maoa (monoamine oxidase a)
- mb (myoglobin)
- mbpa (myelin basic protein a)
- mchr1a (melanin-concentrating hormone receptor 1a)
- mdka (midkine a)
- mir133b (microRNA 133b)
- mir219.1
- mir34a (microRNA 34a)
- mpped1 (metallophosphoesterase domain containing 1)
- mpz (myelin protein zero)
- msi1b (musashi RNA binding protein 1b)
- mtbl (metallothionein-B-like)
- nhsl1a (NHS-like 1a)
- nlgn1 (neuroligin 1)
- nlgn2a (neuroligin 2a)
- nlgn2b (neuroligin 2b)
- nlgn3a (neuroligin 3a)
- nlgn3b (neuroligin 3b)
- nlgn4xa (neuroligin 4 X-linked a)
- nlgn4xb (neuroligin 4 X-linked b)
- nptx2a (neuronal pentraxin 2a)
- opn6a (opsin 6, group member a)
- opn6b (opsin 6, group member b)
- opn7a (opsin 7, group member a)
- opn7b (opsin 7, group member b)
- opn7c (opsin 7, group member c)
- opn7d (opsin 7, group member d)
- opn8a (opsin 8, group member a)
- opn8b (opsin 8, group member b)
- opn8c (opsin 8, group member c)
- oprk1 (opioid receptor, kappa 1)
- pbxip1b (pre-B-cell leukemia homeobox interacting protein 1b)
- pcp4a (Purkinje cell protein 4a)
- pcsk9 (proprotein convertase subtilisin/kexin type 9)
- pfkfb3 (6-phosphofructo-2-kinase/fructose-2,6-biphosphatase 3)
- pgr (progesterone receptor)
- phactr4b (phosphatase and actin regulator 4b)
- pikfyve (phosphoinositide kinase, FYVE finger containing)
- pink1 (PTEN induced kinase 1)
- plxdc1 (plexin domain containing 1)
- pmch (pro-melanin-concentrating hormone)
- prkcaa (protein kinase C, alpha, a)
- prkcab (protein kinase C, alpha, b)
- prkcba (protein kinase C, beta a)
- prkcbb (protein kinase C, beta b)
- prkcg (protein kinase C, gamma)
- prl2 (prolactin 2)
- prok2 (prokineticin 2)
- prr12b (proline rich 12b)
- prr7 (proline rich 7 (synaptic))
- pvalb6 (parvalbumin 6)
- rbfox1 (RNA binding fox-1 homolog 1)
- relnl (reelin, like)
- sema7a (semaphorin 7A (JohnMiltonHagen blood group))
- septin10 (septin 10)
- septin12 (septin 12)
- septin8a (septin 8a)
- septin8b (septin 8b)
- setd5 (SET domain containing 5)
- skor1b (SKI family transcriptional corepressor 1b)
- skor2 (SKI family transcriptional corepressor 2)
- slc17a6a (solute carrier family 17 member 6a)
- slc17a6b (solute carrier family 17 member 6b)
- slc2a3a (solute carrier family 2 member 3a)
- slc2a3b (solute carrier family 2 member 3b)
- slco1c1 (solute carrier organic anion transporter family, member 1C1)
- slitrk1 (SLIT and NTRK like family member 1)
- slitrk3b (SLIT and NTRK-like family, member 3b)
- slitrk4 (SLIT and NTRK-like family, member 4)
- smim20 (small integral membrane protein 20)
- sncb (synuclein, beta)
- sncgb (synuclein, gamma b (breast cancer-specific protein 1))
- ssx2ipb (synovial sarcoma, X breakpoint 2 interacting protein b)
- st6galnac5b (ST6 (alpha-N-acetyl-neuraminyl-2,3-beta-galactosyl-1,3)-N-acetylgalactosaminide alpha-2,6-sialyltransferase 5b)
- st8sia4 (ST8 alpha-N-acetyl-neuraminide alpha-2,8-sialyltransferase 4)
- trim66 (tripartite motif containing 66)
- znf385c (zinc finger protein 385C)
- znf536 (zinc finger protein 536)

Structure: cerebellum
Brain structure derived from the anterior hindbrain, and perhaps including posterior midbrain. The cerebellum plays a role in somatic motor function, the control of muscle tone, and balance. In zebrafish, with the exception of the cerebellum, the ventral remainder of the metencephalon can be separated only arbitrarily from the more caudal myelencephalic portion of the medulla oblongata and thus these are not distinguished here.
Identifier: ZFA:0000100
Parent terms: is a anatomical entity; is a multi-tissue structure; part of hindbrain
Child terms with annotated genes: corpus cerebelli (165); medial octavolateralis nucleus (40); vestibulolateralis lobe (81); valvula cerebelli (184); rostral cerebellar tract (3); cerebellar white matter (4)
